retinal outer nuclear layer
Danio rerio, ZFIN single-gene phenotypes, by affected structure or process

The layer within the retina where the photoreceptor cell bodies reside.

Identifier: ZFA:0001464
Synonyms: retinal outer nuclear layers
Parent terms: is a anatomical entity; is a portion of tissue; part of retinal neural layer
Child terms with annotated genes: eye photoreceptor cell (171)
Aspect: zebrafish anatomy

Genes whose perturbation gives this phenotype (92):
- il7r (interleukin 7 receptor): (decreased distribution) il7r<nku2/nku2> ZDB-PUB-180223-24; (spatial pattern) il7r<nku2/nku2> ZDB-PUB-180223-24; (decreased thickness) il7r<nku2/nku2> ZDB-PUB-180223-24
- stra6l (STRA6-like): (disorganized) stra6l<muz97/muz97> ZDB-PUB-171128-15; (incomplete structure) stra6l<muz97/muz97> ZDB-PUB-171128-15; (apoptotic process increased occurrence) stra6l<muz97/muz97> ZDB-PUB-171128-15
- tmem216 (transmembrane protein 216): (axoneme area density) tmem216<zf3394/zf3394> (AB/TU) ZDB-PUB-200721-5; (axoneme decreased amount) tmem216<zf3394/zf3394> (AB/TU) ZDB-PUB-200721-5; (axoneme decreased distribution) tmem216<zf3394/zf3394> (AB/TU) ZDB-PUB-200721-5; 3 more
- gnl2 (G protein nucleolar 2): (immature) gnl2<bw41c/bw41c> ZDB-PUB-110524-17
- pomgnt1 (protein O-linked mannose N-acetylglucosaminyltransferase 1 (beta 1,2-)): (mislocalised) pomgnt1<zf3359/zf3359> ZDB-PUB-200510-13; (secretory vesicle mislocalised) pomgnt1<zf3359/zf3359> ZDB-PUB-200510-13; (nucleus decreased amount) pomgnt1<zf3359/zf3359> ZDB-PUB-200510-13
- rp1l1a (rp1 like 1a): (decreased thickness) rp1l1a<ua5017/ua5017> (AB) ZDB-PUB-201004-1
- rpgrip1l (RPGRIP1 like): (cell population proliferation increased occurrence) rpgrip1l<uab15/uab15> (AB) ZDB-PUB-221220-6
- hmx1 (H6 family homeobox 1): (cell population proliferation increased occurrence) WT + MO1-hmx1 ZDB-PUB-121019-32
- tmem67 (transmembrane protein 67): (cell population proliferation increased occurrence) tmem67<uab14/uab14> (AB) ZDB-PUB-221220-6
- mmachc (metabolism of cobalamin associated C): (decreased thickness) mmachc<hg12/hg12> (EKW) ZDB-PUB-200403-116
- napbb (N-ethylmaleimide-sensitive factor attachment protein, beta b): (absent) napbb<rw76b/rw76b> ZDB-PUB-130708-49; (aplastic) napbb<rw76b/rw76b> ZDB-PUB-081001-18
- sacs (sacsin molecular chaperone): (decreased thickness) sacs<irc1/irc1> ZDB-PUB-250109-210; (apoptotic process increased occurrence) sacs<irc1/irc1> ZDB-PUB-250109-210
- grna (granulin a): (decreased thickness) grna<zf3533/zf3533> (TU) ZDB-PUB-210123-22
- gnl3 (G protein nucleolar 3): (immature) gnl3<hu3259/hu3259> ZDB-PUB-110524-17
- irx1a (iroquois homeobox 1a): (malformed) WT + MO2-irx1a ZDB-PUB-060210-6; (malformed) WT + MO3-irx1a ZDB-PUB-060210-6
- tulp1b (TUB like protein 1b): (decreased thickness) tulp1b<hzu19/hzu19> ZDB-PUB-221119-1
- gjd2a: (absent) gjd2a<fh437/fh437> ZDB-PUB-210605-2
- pitpnb (phosphatidylinositol transfer protein, beta): (disorganized) AB + MO1-pitpnb ZDB-PUB-100621-10; (disorganized) AB + MO2-pitpnb ZDB-PUB-100621-10
- nup107 (nucleoporin 107): (absent) nup107<tsu068Gt/tsu068Gt> ZDB-PUB-140513-356; (disorganized) nup107<tsu068Gt/tsu068Gt> ZDB-PUB-140513-356
- pomt2 (protein-O-mannosyltransferase 2): (cell body mislocalised) pomt2<zf3886/zf3886> (AB/TU) ZDB-PUB-221212-6; (apoptotic process increased process quality) pomt2<zf3886/zf3886> (AB/TU) ZDB-PUB-221212-6; (cell body fiber mislocalised) pomt2<zf3886/zf3886> (AB/TU) ZDB-PUB-221212-6; 1 more
- chd7 (chromodomain helicase DNA binding protein 7): (decreased amount) chd7<sa19732/+> ZDB-PUB-221108-16; (decreased amount) chd7<hsi3/+> ZDB-PUB-221108-16
- adipor1b (adiponectin receptor 1b): (decreased thickness) WT + MO1-adipor1b ZDB-PUB-160923-10
- pdhb (pyruvate dehydrogenase E1 subunit beta): (perforate) pdhb<tp89/tp89> ZDB-PUB-100910-48
- foxq2 (forkhead box Q2): (cell apoptotic) foxq2<ja74/ja74> ZDB-PUB-211007-4
- exoc5 (exocyst complex component 5): (apoptotic) WT + MO1-exoc5 ZDB-PUB-150530-2; (absent) WT + MO1-exoc5 ZDB-PUB-150530-2
- ahi1 (Abelson helper integration site 1): (dorsal region decreased thickness) ahi1<lri46/lri46> ZDB-PUB-170125-1; (mislocalised) ahi1<lri46/lri46> ZDB-PUB-170125-1
- pdx1 (pancreatic and duodenal homeobox 1): (cell population proliferation decreased process quality) pdx1<sa280/sa280> ZDB-PUB-211202-10; (Muller cell increased amount) pdx1<sa280/sa280>; y1Tg/+ ZDB-PUB-200229-10; (chromatin condensed) pdx1<sa280/sa280>; y1Tg/+ ZDB-PUB-200229-10; 7 more
- psmd2 (proteasome 26S subunit ubiquitin receptor, non-ATPase 2): (absent) psmd2<tju3/tju3> (TU) ZDB-PUB-190110-6
- ift122 (intraflagellar transport 122 homolog (Chlamydomonas)): (photoreceptor cell degenerate) ift122<jj263/jj263> ZDB-PUB-160930-6
- clcc1 (chloride channel CLIC like 1): (decreased thickness) clcc1<nds201/nds201> ZDB-PUB-180830-9; (decreased thickness) WT + MO1-clcc1 ZDB-PUB-180830-9
- atp6ap1b (ATPase H+ transporting accessory protein 1b): (disorganized) atp6ap1b<hi112Tg/hi112Tg> ZDB-PUB-081008-15
- llgl2 (LLGL scribble cell polarity complex component 2): (morphology) llgl2<to6/+> + MO1-llgl2 ZDB-PUB-190425-8; (morphology) llgl2<to6/to6> + MO1-llgl2 ZDB-PUB-190425-8
- qdprb.1 (quinoid dihydropteridine reductase b, tandem duplicate 1): (decreased amount) AB + MO1-qdprb.1 ZDB-PUB-190418-19
- atp7a (ATPase copper transporting alpha): (copper-63 decreased amount) atp7a<gw71/gw71> ZDB-PUB-180307-4
- mak (male germ cell-associated kinase): (decreased thickness) mak<s351/s351> ZDB-PUB-240530-15; (malformed) mak<s351/s351> ZDB-PUB-240530-15; (decreased distribution) mak<s351/s351>; oki072Tg ZDB-PUB-240530-15; 3 more
- pomt1 (protein-O-mannosyltransferase 1): (nucleus disorganized) pomt1<sa14667/sa14667> (AB) ZDB-PUB-240126-13
- cerkl (CERK like autophagy regulator): (decreased thickness) cerkl<hzu3/hzu3> ZDB-PUB-170412-3
- cdhr1a (cadherin related family member 1a): (absent) AB + CRISPR3-cdhr1a + CRISPR4-cdhr1a ZDB-PUB-201218-8
- nrl (neural retina leucine zipper): (retinal rod cell decreased thickness) nrl<hzu16/hzu16>; kj2Tg ZDB-PUB-220305-14; (increased amount) nrl<ua5009/ua5009> ZDB-PUB-201212-17
- ift38 (intraflagellar transport 38): (nucleus decreased amount) cluap1<hi3959aTg/hi3959aTg> (AB/TU) ZDB-PUB-111129-9
- ift88 (intraflagellar transport 88 homolog): (eye photoreceptor cell apoptotic) ift88<tz288/tz288> ZDB-PUB-080527-11; (eye photoreceptor cell apoptotic) WT + MO3-ift88 ZDB-PUB-080527-11; (cytoplasm mislocalised) AB/EKW + MO4-ift88 ZDB-PUB-191115-2; 2 more
- lrp2a (low density lipoprotein receptor-related protein 2a): (hypotrophic) lrp2a<mw1/mw1> ZDB-PUB-110503-7
- egr1 (early growth response 1): (poorly differentiated) AB + MO6-egr1 ZDB-PUB-130222-28
- rpgrip1 (RPGR interacting protein 1): (apoptotic process increased occurrence) rpgrip1<fh314/fh314> ZDB-PUB-171206-7; (photoreceptor cell apoptotic) rpgrip1<fh314/fh314> ZDB-PUB-201015-20; (mislocalised) rpgrip1<fh314/fh314> ZDB-PUB-171206-7
- rb1 (retinoblastoma 1): (increased distribution) rb1<is54/is54> ZDB-PUB-180622-18; (mislocalised) rb1<is54/is54> ZDB-PUB-180622-18
- lca5 (lebercilin LCA5): (mislocalised) lca5<zf3156/zf3156> ZDB-PUB-190729-7
- rlbp1a (retinaldehyde binding protein 1a): (decreased thickness) rlbp1a<zh8/zh8> ZDB-PUB-211022-43
- rdh12 (retinol dehydrogenase 12): (mislocalised) rdh12<zf3693/zf3693> ZDB-PUB-210828-37
- ube3d (ubiquitin protein ligase E3D): (decreased thickness) TU + MO2-ube3d ZDB-PUB-200403-152; (decreased thickness) TU + MO1-ube3d ZDB-PUB-200403-152
- irx7 (iroquois homeobox 7): (morphology) AB + MO1-irx7 ZDB-PUB-080902-21
- ptch1 (patched 1): (cell increased amount) ptch1<tj222/tj222> (AB) ZDB-PUB-091023-59; (photoreceptor cell displaced to ciliary marginal zone) ptch1<tj222/tj222> (AB) ZDB-PUB-111027-21
- bbs5 (Bardet-Biedl syndrome 5): (absent) WT + MO2-bbs5 ZDB-PUB-140513-494
- thrb (thyroid hormone receptor beta): (retinal cone cell cell morphology) thrb<stl627/stl627>; q22Tg ZDB-PUB-200617-12; (retinal cone cell absent) thrb<stl627/stl627>; q22Tg ZDB-PUB-200617-12
- eys (EGF-like photoreceptor maintenance factor): (decreased thickness) eys<rmc101/rmc101> (TL) ZDB-PUB-210911-6; (decreased thickness) eys<hzu4/hzu4> ZDB-PUB-170406-5; (decreased thickness) eys<rmc9/rmc9> (TL) ZDB-PUB-210911-6; 1 more
- kcnj13 (potassium inwardly rectifying channel subfamily J member 13): (mislocalised) kcnj13<td15/td15> ZDB-PUB-190309-2
- atp6v0d1 (ATPase H+ transporting V0 subunit d1): (disorganized) atp6v0d1<hi2188bTg/hi2188bTg> ZDB-PUB-081008-15
- cdc42 (cell division cycle 42): (decreased thickness) WT + MO1-cdc42 ZDB-PUB-150530-2
- b9d2 (B9 domain containing 2): (cell population proliferation increased occurrence) b9d2<uab17/uab17> (AB) ZDB-PUB-221220-6
- sf3b4 (splicing factor 3b, subunit 4): (decreased thickness) sf3b4<hi1159Tg/hi1159Tg> ZDB-PUB-230602-36
- neurod1 (neuronal differentiation 1): (increased amount) AB + CRISPR1-neurod1 ZDB-PUB-151119-1; (increased amount) AB + MO1-neurod1 ZDB-PUB-151119-1; (cell population proliferation increased occurrence) AB + MO1-neurod1 ZDB-PUB-151119-1; 1 more
- six7 (SIX homeobox 7): (cell population proliferation temporally extended) WT + MO1-six7 ZDB-PUB-160409-2; (retinal rod cell increased amount) q16aTg; q16bTg + MO1-six7 ZDB-PUB-130211-16; (apoptotic process increased occurrence) six7<fl4/fl4> ZDB-PUB-160409-2
- ran (RAN, member RAS oncogene family): (absent) ran<tju4/tju4> (TU) ZDB-PUB-190110-6
- ift57 (intraflagellar transport 57 homolog (Chlamydomonas)): (perforate) ift57<hi3417Tg/hi3417Tg> ZDB-PUB-080527-11; (eye photoreceptor cell apoptotic) ift57<hi3417Tg/hi3417Tg> ZDB-PUB-080527-11; (perforate) WT + MO4-ift57 ZDB-PUB-080527-11; 1 more
- hes4 (hes family bHLH transcription factor 4): (apoptotic process increased occurrence) her9<uky2/uky2> ZDB-PUB-200711-8; (decreased amount) her9<uky2/uky2> ZDB-PUB-200711-8
- epb41l5 (erythrocyte membrane protein band 4.1 like 5): (distributed) epb41l5<b781/b781> ZDB-PUB-080825-4
- cep290 (centrosomal protein 290): (cell population proliferation increased process quality) cep290<fh297/fh297> ZDB-PUB-220608-11; (cell population proliferation increased occurrence) cep290<uab18/uab18> (AB) ZDB-PUB-221220-6; (cell population proliferation increased occurrence) cep290<fh297/fh297> ZDB-PUB-190411-9; 4 more
- opa1 (OPA1 mitochondrial dynamin like GTPase): (decreased amount) WT + CRISPR5-opa1 + CRISPR6-opa1 ZDB-PUB-250410-7
- ift172 (intraflagellar transport 172): (decreased thickness) AB + MO5-ift172 ZDB-PUB-140830-11
- prom1b (prominin 1 b): (eye photoreceptor cell sparse) prom1b<hzu8/hzu8> ZDB-PUB-190801-20; (apoptotic process increased occurrence) prom1b<hzu8/hzu8> ZDB-PUB-190801-20
- pde6c (phosphodiesterase 6C, cGMP-specific, cone, alpha prime): (disorganized) pde6c<w59/w59>; q16aTg; q16bTg ZDB-PUB-130211-16
- ush2a (Usher syndrome 2A (autosomal recessive, mild)): (apoptotic process increased occurrence) ush2a<rmc1/rmc1> ZDB-PUB-180520-5
- myo7aa (myosin VIIAa): (apoptotic process increased process quality) myo7aa<ty220/ty220> ZDB-PUB-140513-219; (cell death increased process quality) myo7aa<ty220/ty220> ZDB-PUB-140513-219
- cdk5 (cyclin dependent kinase 5): (morphology) AB + MO1-cdk5 ZDB-PUB-080902-21
- aipl2: (decreased amount) aipl2<s341/s341>; nt11Tg ZDB-PUB-200131-6; (increased amount) aipl2<s341/s341>; oki061Tg ZDB-PUB-200131-6; (absent) aipl2<s341/s341>; oki061Tg ZDB-PUB-200131-6; 9 more
- blc: (aplastic) blc<th204b/th204b> ZDB-PUB-030812-5
- cldn3c (claudin 3c): (decreased thickness) WT + MO3-cldn3c ZDB-PUB-200901-9; (decreased thickness) WT + MO2-cldn3c ZDB-PUB-200901-9
- bbs4 (Bardet-Biedl syndrome 4): (cytoplasm mislocalised) AB/EKW + CRISPR2-bbs4 ZDB-PUB-191115-2
- znf513a (zinc finger protein 513a): (decreased thickness) WT + MO1-znf513a ZDB-PUB-100830-5
- rx1 (retinal homeobox gene 1): (decreased thickness) WT + MO2-rx1 + MO3-rx1 ZDB-PUB-090217-31
- cdh6 (cadherin 6): (morphology) WT + MO3-cdh6 ZDB-PUB-080602-8; (morphology) WT + MO1-cdh6 ZDB-PUB-080602-8
- olfm1a (olfactomedin 1a): (decreased thickness) WT + MO1-olfm1a ZDB-PUB-080801-19
- chm (CHM Rab escort protein): (has fewer parts of type photoreceptor cell) chm<ru848/ru848> ZDB-PUB-090106-39; (apoptotic) chm<ru848/ru848> ZDB-PUB-090106-39
- slbp (stem-loop histone mRNA binding protein): (absent) slbp<rw440/rw440>; rw021Tg ZDB-PUB-140812-8
- crb2a (crumbs cell polarity complex component 2a): (distributed) AB + MO3-crb2a + MO4-crb2a ZDB-PUB-080825-4
- sec13 (SEC13 homolog, nuclear pore and COPII coat complex component): (nuclear pore malformed) sec13<sq198/sq198> ZDB-PUB-140513-356; (disorganized) sec13<sq198/sq198> ZDB-PUB-140513-356; (endoplasmic reticulum morphology) sec13<sq198/sq198> ZDB-PUB-140513-356
- srrm3 (serine/arginine repetitive matrix 3): (absence due to degeneration) srrm3<crg3/crg3> ZDB-PUB-220722-6; (decreased thickness) srrm3<crg3/crg3> ZDB-PUB-220722-6
- kif3a (kinesin family member 3A): (absence due to degeneration) kif3a<sa1617/sa1617> ZDB-PUB-160730-7; (decreased thickness) kif3a<sa1617/sa1617> ZDB-PUB-160730-7
- id2a (inhibitor of DNA binding 2a): (cell undifferentiated) WT + MO1-id2a ZDB-PUB-101018-26; (unstructured) WT + MO1-id2a ZDB-PUB-101018-26
- ift54 (intraflagellar transport 54): (wholeness) traf3ip1<tp49d/tp49d> ZDB-PUB-031001-9
- rp2 (RP2 activator of ARL3 GTPase): (absent) AB + MO4-rp2 ZDB-PUB-110207-17
- pycr1a (pyrroline-5-carboxylate reductase 1a): (has fewer parts of type eye photoreceptor cell) pycr1a<cy51/cy51> (AB) ZDB-PUB-190517-1
- adgrv1 (adhesion G protein-coupled receptor V1): (photoreceptor connecting cilium decreased distribution) adgrv1<rmc22/rmc22> (AB) ZDB-PUB-230628-53; (photoreceptor connecting cilium absent) adgrv1<rmc22/rmc22> (AB) ZDB-PUB-230628-53

Further genes annotated to more specific terms (105):
abcc4, abhd12, ahctf1, arl13b, atg7, atoh7, atp6v0ca, atp6v0e1, atp6v1e1b, banp, bru, cacna1fa, cc2d2a, cdipt, cdk1, cfap20, chaf1b, cplx4a, cpt1aa, crb2b, ctbp2a, dact2, dctn1a, dhdds, dnmt1,
dre-mir-216a, dync1h1, dync1li1, dzank1, ehmt2, emc3, eml1, fad, foxd1, gatd3l, gdf6a, get1, gja9a, grk1b, grk7a, guca1c, gucy2f, ift70, ift74, insm1a, kif17, kif3b, lim, mcu, mir18a,
mir18b, mir18c, mks1, mmp14a, mpv17, mti, ndrg1a, nek2, ninl, nr2e3, nsfa, panx1a, panx1b, pard3ab, pcdh15b, pde6a, pdzd7a, poc1b, poc5, popdc1, prim1, prkci, prpf31, rab11fip4a, rab8a,
rer1, rho, rpgrb, sgo1, shha, si:ch211-185a18.2, sigmar1, slc45a2, slc7a14a, snrnp200, snx5, ssd, synj1, tbx2b, tctn1, tgif1, tli, ttll11, tubgcp4, tulp1a, tyr, uba2, uhrf1, unc119c, ush1c,
vps11, vps16, wfs1a, yoi, znf644a
